Curated Gene Ontology annotations of one organism
Evidence codes: IMP mutant phenotype; ISS sequence or structural similarity

endoplasmic reticulum membrane (cellular component, GO:0005789)
- SEC11 (Signal peptidase complex catalytic subunit SEC11): located in, ISS

extracellular region (cellular component, GO:0005576)
- ECM14 (Inactive metallocarboxypeptidase ECM14): located in, ISS

vacuolar membrane (cellular component, GO:0005774)
- HCBG_06910 (Vacuolar membrane protease): located in, ISS

vacuole (cellular component, GO:0005773)
- ECM14: located in, ISS

riboflavin biosynthetic process (biological process, GO:0009231)
- HCBG_06115 (Diaminohydroxyphosphoribosylamino-pyrimidine deaminase): involved in, IMP PMID:24191299

ATP hydrolysis activity (molecular function, GO:0016887)
- HCBG_08711 (Actin): enables, ISS

metallocarboxypeptidase activity (molecular function, GO:0004181)
- ECM14: NOT enables, ISS

signal peptidase activity (molecular function, GO:0009003)
- SEC11: enables, ISS

sphingomyelin phosphodiesterase D activity (molecular function, GO:0050290)
- HCBG_06705 (Sphingomyelinase D): enables, ISS

Organism: Histoplasma capsulatum G186AR
